# clathrin adaptor activity (GO:0035615)

Organism: Homo sapiens
Source: miEAA, GO Annotations indirect mature

microRNAs (324):
hsa-miR-1-3p, hsa-miR-101-3p, hsa-miR-103a-3p, hsa-miR-103b, hsa-miR-106a-5p, hsa-miR-106b-5p, hsa-miR-1178-3p, hsa-miR-1226-3p, hsa-miR-1229-3p, hsa-miR-1236-3p, hsa-miR-124-3p, hsa-miR-1249-5p, hsa-miR-1251-5p, hsa-miR-1252-5p, hsa-miR-1262, hsa-miR-1275, hsa-miR-128-1-5p, hsa-miR-128-2-5p, hsa-miR-128-3p, hsa-miR-1287-3p, hsa-miR-129-5p, hsa-miR-1303, hsa-miR-130b-5p, hsa-miR-1321, hsa-miR-1323,
hsa-miR-133a-3p, hsa-miR-1343-3p, hsa-miR-1343-5p, hsa-miR-138-2-3p, hsa-miR-140-3p, hsa-miR-144-3p, hsa-miR-145-5p, hsa-miR-146a-5p, hsa-miR-146b-3p, hsa-miR-147a, hsa-miR-148b-3p, hsa-miR-149-3p, hsa-miR-150-5p, hsa-miR-155-5p, hsa-miR-15a-5p, hsa-miR-15b-5p, hsa-miR-16-5p, hsa-miR-17-5p, hsa-miR-181a-5p, hsa-miR-186-3p, hsa-miR-186-5p, hsa-miR-188-5p, hsa-miR-190a-5p, hsa-miR-190b-5p, hsa-miR-1915-5p,
hsa-miR-192-3p, hsa-miR-195-5p, hsa-miR-19b-3p, hsa-miR-204-3p, hsa-miR-20a-5p, hsa-miR-20b-5p, hsa-miR-210-5p, hsa-miR-214-3p, hsa-miR-218-5p, hsa-miR-221-3p, hsa-miR-224-5p, hsa-miR-23a-3p, hsa-miR-2681-3p, hsa-miR-2681-5p, hsa-miR-2682-3p, hsa-miR-26b-5p, hsa-miR-27a-3p, hsa-miR-27b-3p, hsa-miR-301a-5p, hsa-miR-301b-5p, hsa-miR-302a-3p, hsa-miR-302b-3p, hsa-miR-302c-3p, hsa-miR-302d-3p, hsa-miR-302e,
hsa-miR-30a-5p, hsa-miR-30b-5p, hsa-miR-31-5p, hsa-miR-3133, hsa-miR-3148, hsa-miR-3150b-3p, hsa-miR-3153, hsa-miR-3157-3p, hsa-miR-3173-5p, hsa-miR-3179, hsa-miR-3182, hsa-miR-3184-5p, hsa-miR-3192-5p, hsa-miR-3194-5p, hsa-miR-324-3p, hsa-miR-331-3p, hsa-miR-335-3p, hsa-miR-335-5p, hsa-miR-34a-5p, hsa-miR-3619-5p, hsa-miR-3660, hsa-miR-3665, hsa-miR-3675-5p, hsa-miR-3688-3p, hsa-miR-3688-5p,
hsa-miR-372-3p, hsa-miR-373-3p, hsa-miR-376a-3p, hsa-miR-376a-5p, hsa-miR-376b-3p, hsa-miR-379-3p, hsa-miR-3911, hsa-miR-3927-5p, hsa-miR-3945, hsa-miR-411-3p, hsa-miR-421, hsa-miR-423-3p, hsa-miR-423-5p, hsa-miR-424-5p, hsa-miR-4252, hsa-miR-4255, hsa-miR-4272, hsa-miR-4293, hsa-miR-4300, hsa-miR-4310, hsa-miR-4314, hsa-miR-4325, hsa-miR-4329, hsa-miR-4437, hsa-miR-4447,
hsa-miR-4472, hsa-miR-4487, hsa-miR-4494, hsa-miR-4499, hsa-miR-4510, hsa-miR-4524a-5p, hsa-miR-4524b-5p, hsa-miR-4525, hsa-miR-4526, hsa-miR-4533, hsa-miR-4635, hsa-miR-4646-5p, hsa-miR-4651, hsa-miR-4665-5p, hsa-miR-4668-5p, hsa-miR-4672, hsa-miR-4674, hsa-miR-4677-3p, hsa-miR-4690-5p, hsa-miR-4693-3p, hsa-miR-4701-3p, hsa-miR-4701-5p, hsa-miR-4709-3p, hsa-miR-4709-5p, hsa-miR-4722-5p,
hsa-miR-4723-5p, hsa-miR-4728-5p, hsa-miR-4731-5p, hsa-miR-4735-5p, hsa-miR-4739, hsa-miR-4744, hsa-miR-4747-5p, hsa-miR-4753-3p, hsa-miR-4756-5p, hsa-miR-4760-5p, hsa-miR-4764-5p, hsa-miR-4768-5p, hsa-miR-4779, hsa-miR-4780, hsa-miR-4784, hsa-miR-484, hsa-miR-486-3p, hsa-miR-493-5p, hsa-miR-497-5p, hsa-miR-4999-3p, hsa-miR-5010-5p, hsa-miR-503-5p, hsa-miR-5089-5p, hsa-miR-512-3p, hsa-miR-513a-5p,
hsa-miR-515-5p, hsa-miR-5189-3p, hsa-miR-5196-5p, hsa-miR-519d-3p, hsa-miR-519d-5p, hsa-miR-519e-5p, hsa-miR-520a-3p, hsa-miR-520b-3p, hsa-miR-520c-3p, hsa-miR-520d-3p, hsa-miR-520e-3p, hsa-miR-520f-3p, hsa-miR-520g-3p, hsa-miR-520h, hsa-miR-526b-3p, hsa-miR-526b-5p, hsa-miR-532-3p, hsa-miR-541-3p, hsa-miR-542-3p, hsa-miR-545-5p, hsa-miR-548az-5p, hsa-miR-548o-3p, hsa-miR-548t-5p, hsa-miR-5589-5p, hsa-miR-5591-5p,
hsa-miR-5681a, hsa-miR-5684, hsa-miR-5695, hsa-miR-5698, hsa-miR-576-3p, hsa-miR-582-5p, hsa-miR-588, hsa-miR-596, hsa-miR-604, hsa-miR-608, hsa-miR-6089, hsa-miR-6090, hsa-miR-6124, hsa-miR-6127, hsa-miR-6129, hsa-miR-6130, hsa-miR-6133, hsa-miR-615-3p, hsa-miR-6165, hsa-miR-619-5p, hsa-miR-622, hsa-miR-623, hsa-miR-625-5p, hsa-miR-636, hsa-miR-640,
hsa-miR-642a-3p, hsa-miR-642b-3p, hsa-miR-644a, hsa-miR-646, hsa-miR-647, hsa-miR-6506-5p, hsa-miR-651-3p, hsa-miR-652-3p, hsa-miR-654-5p, hsa-miR-656-5p, hsa-miR-661, hsa-miR-665, hsa-miR-6715b-3p, hsa-miR-6719-3p, hsa-miR-6726-5p, hsa-miR-6730-3p, hsa-miR-6733-5p, hsa-miR-6736-5p, hsa-miR-6739-5p, hsa-miR-6742-3p, hsa-miR-6747-3p, hsa-miR-6748-5p, hsa-miR-6750-5p, hsa-miR-6752-3p, hsa-miR-6756-5p,
hsa-miR-6757-5p, hsa-miR-6758-5p, hsa-miR-6766-5p, hsa-miR-6768-5p, hsa-miR-6769a-5p, hsa-miR-6769b-5p, hsa-miR-6776-5p, hsa-miR-6778-3p, hsa-miR-6780a-3p, hsa-miR-6780b-3p, hsa-miR-6781-3p, hsa-miR-6781-5p, hsa-miR-6782-5p, hsa-miR-6783-3p, hsa-miR-6784-5p, hsa-miR-6785-5p, hsa-miR-6791-3p, hsa-miR-6797-5p, hsa-miR-6799-3p, hsa-miR-6801-3p, hsa-miR-6809-3p, hsa-miR-6809-5p, hsa-miR-6810-3p, hsa-miR-6815-5p, hsa-miR-6817-3p,
hsa-miR-6819-3p, hsa-miR-6822-5p, hsa-miR-6825-5p, hsa-miR-6829-3p, hsa-miR-6833-3p, hsa-miR-6836-3p, hsa-miR-6838-5p, hsa-miR-6849-3p, hsa-miR-6852-5p, hsa-miR-6856-5p, hsa-miR-6857-3p, hsa-miR-6858-3p, hsa-miR-6864-5p, hsa-miR-6865-5p, hsa-miR-6866-3p, hsa-miR-6870-5p, hsa-miR-6873-3p, hsa-miR-6877-3p, hsa-miR-6881-3p, hsa-miR-6883-5p, hsa-miR-6885-3p, hsa-miR-7-5p, hsa-miR-7106-5p, hsa-miR-7108-3p, hsa-miR-7110-3p,
hsa-miR-7111-5p, hsa-miR-7151-5p, hsa-miR-7157-5p, hsa-miR-744-5p, hsa-miR-7515, hsa-miR-760, hsa-miR-761, hsa-miR-765, hsa-miR-7703, hsa-miR-7976, hsa-miR-8061, hsa-miR-874-3p, hsa-miR-877-3p, hsa-miR-9-5p, hsa-miR-920, hsa-miR-92a-2-5p, hsa-miR-92a-3p, hsa-miR-92b-3p, hsa-miR-93-3p, hsa-miR-93-5p, hsa-miR-939-3p, hsa-miR-939-5p, hsa-miR-96-3p, hsa-miR-99a-5p
